Organism: Homo sapiens
Source: Enrichr library DisGeNET
Set type: genes associated with a disease
Resource: https://www.disgenet.org

Genes (9):
- ADIPOQ (adiponectin, C1Q and collagen domain containing)
- IGFBP1 (insulin like growth factor binding protein 1)
- LCAT (lecithin-cholesterol acyltransferase)
- MAPK8 (mitogen-activated protein kinase 8)
- PIK3R1 (phosphoinositide-3-kinase regulatory subunit 1)
- RETN (resistin)
- SLC2A1 (solute carrier family 2 member 1)
- TXNIP (thioredoxin interacting protein)
- ZNF236 (zinc finger protein 236)

Set: Insulin resistance in diabetes
